Organism: Mus musculus
Source: miEAA, miRBase Seed family mature

microRNAs (1):
- mmu-miR-207

microRNA set: CUUCUCC
